KEGG 2019 Mouse
Organism: Mus musculus
Source: Enrichr
Each entry lists genes taking part in a curated pathway.

## Caffeine metabolism
Genes: Nat2, Nat3, Cyp1a2, Xdh, Nat1, Uox

## Sulfur relay system
Genes: Nfs1, Mocs3, Ctu2, Ctu1, Tst, Urm1, Mpst, Mocs2

## Neomycin, kanamycin and gentamicin biosynthesis
Genes: Hkdc1, Hk1, Hk3, Hk2, Gck

## Phosphonate and phosphinate metabolism
Genes: Pcyt1a, Pcyt1b, Pcyt2, Chpt1, Cept1, Selenoi

## Phenylalanine, tyrosine and tryptophan biosynthesis
Genes: Il4i1, Il4i1b, Got2, Lao1, Got1, Tat, Pah, 4930438A08Rik

## Riboflavin metabolism
Genes: Enpp1, Rfk, Acp5, Enpp3, Flad1, Acp1, Acp2, Blvrb

